COPII-coated ER to Golgi transport vesicle
Saccharomyces cerevisiae S288C, Gene Ontology annotations

A vesicle with a coat formed of the COPII coat complex proteins. The COPII coat complex is formed by the Sec23p/Sec24p and the Sec13p/Sec31p heterodimers. COPII-associated vesicles transport proteins from the rough endoplasmic reticulum to the Golgi apparatus (anterograde transport).

Identifier: GO:0030134
Synonyms: COPII-associated ER to Golgi transport vesicle; COPII-associated vesicle; COPII-coated vesicle
Parent terms: is a coated vesicle
Child terms with annotated genes: ER to Golgi transport vesicle membrane (19)
Aspect: cellular component
Evidence codes: IBA biological aspect of ancestor; IDA direct assay; IEA electronic annotation; IGI genetic interaction; IPI physical interaction

Genes annotated directly (22):
- YOS1 (Yos1p): located in, IDA PMID:15659647; IPI with YIP1 PMID:15659647; IPI with YIF1 PMID:15659647
- ERV46 (retrograde cargo receptor ERV46): is active in, IBA | located in, IDA PMID:11157978; IEA
- ERV41 (Erv41p): is active in, IBA | located in, IDA PMID:11157978
- SLY1 (syntaxin-binding protein): located in, IDA PMID:10747087
- GOT1 (Got1p): is active in, IBA | located in, IDA PMID:19383723
- EMP46 (Emp46p): is active in, IBA | located in, IPI with EMP47 PMID:12857885
- ERV25 (Erv25p): is active in, IBA | located in, IDA PMID:11157978
- GAS1 (1,3-beta-glucanosyltransferase GAS1): located in, IDA PMID:18462190
- YIP3 (Yip3p): located in, IDA PMID:11157978
- ERV29 (protein ERV29): located in, IDA PMID:11157978
- ERV15 (Erv15p): is active in, IBA | located in, IGI with ERV14 PMID:17298976
- BET1 (Bet1p): located in, IDA PMID:11157978
- GAP1 (amino acid permease GAP1): located in, IDA PMID:12499351
- YIF1 (protein transporter YIF1): is active in, IBA | located in, IDA PMID:11157978; IEA
- ERP2 (Erp2p): is active in, IBA | located in, IDA PMID:11157978
- EMP47 (Emp47p): is active in, IBA | located in, IDA PMID:11157978
- RER1 (protein retrieval receptor): located in, IDA PMID:11157978
- YIP1 (transporter YIP1): located in, IDA PMID:15659647; IPI with YOS1 PMID:15659647
- ERV14 (cornichon family protein): is active in, IBA | located in, IDA PMID:11157978
- ERP1 (Erp1p): is active in, IBA | located in, IDA PMID:11157978
- EMP24 (Emp24p): is active in, IBA | located in, IDA PMID:11157978
- SVP26 (Svp26p): is active in, IBA | located in, IDA PMID:16957051

Genes annotated directly: is active in, IBA (5):
- ERP4 (Erp4p)
- UIP5 (Uip5p)
- ERP3 (Erp3p)
- ERP6 (Erp6p)
- ERP5 (Erp5p)

Further genes annotated to more specific terms (18):
- BOS1 (Bos1p)
- EXP1 (Exp1p)
- MST27 (DUP240 family protein MST27)
- MST28 (DUP240 family protein MST28)
- NEL1 (GTPase-activating protein NEL1)
- SAR1 (Arf family GTPase SAR1)
- SEC13 (GTPase-activating protein SEC13)
- SEC16 (COPII coat assembly protein SEC16)
- SEC22 (SNAP receptor SEC22)
- SEC23 (GTPase-activating protein SEC23)
- SEC24 (COPII subunit SEC24)
- SEC31 (Sec31p)
- SEC7 (Arf family guanine nucleotide exchange factor SEC7)
- SFB2 (COPII subunit SFB2)
- SFB3 (Sfb3p)
- USO1 (Uso1p)
- VMA21 (Vma21p)
- VTI1 (v-SNARE protein VTI1)
